# Dentin Dysplasia

Organism: Homo sapiens
Source: Harmonizome dataset DisGeNET Gene-Disease Associations
Set type: disease
Association: gene-disease associations curated from genetic association studies
Measurement: genetic association by data aggregation from genome-wide association and other genetic association studies

A teeth hard tissue disease characterized by presence of normal enamel but atypical dentin with abnormal pulpal morphology. (Human Disease Ontology, DOID_701)

Genes (19):
TSPAN1, AKR1C1, SSUH2, ACVR1, ENAM, DSPP, MMP20, SLC6A2, AKR1C2, SLC6A5, VPS4B, CDH11, NET1, AMELY, ALPL, WDR72, SPP1, SMOC2, PRPF38B

Link: https://www.disgenet.org/browser/0/1/0/C0011430
